# decreased blood oxygen saturation level

Organism: Mus musculus
Source: Mouse Genome Informatics, Mammalian Phenotype annotations of single-gene genotypes

a reduction in the amount of oxygen bound to hemoglobin in the blood expressed as a percentage of the maximal binding capacity

Genes whose perturbation gives this phenotype (1):
- Wfdc2 (WAP four-disulfide core domain 2): Wfdc2<em1Fcw>/Wfdc2<em1Fcw> PMID:31780266

Identifier: MP:0031068
Synonyms: low blood oxygen saturation level; reduced blood oxygen saturation level
Parent terms: is a abnormal blood oxygen saturation level
